# suppression of symbiont entry into host

Organism: Rattus norvegicus
Source: Gene Ontology annotations
Aspect: biological process
Evidence codes: ISO sequence orthology

Any process in which an organism stops, prevents, or reduces the frequency, rate or extent to which it enters into a second organism, where the two organisms are in a symbiotic interaction.

Genes annotated directly (1):
- Zg16 (zymogen granule protein 16): acts upstream of or within, ISO

Identifier: GO:0052373
Synonyms: suppression of symbiont entry into host by host
Parent terms: is a defense response to symbiont
